# ribosomal small subunit assembly

Organism: Escherichia coli K-12
Source: Gene Ontology annotations
Aspect: biological process
Evidence codes: IBA biological aspect of ancestor; IDA direct assay; IGI genetic interaction; IMP mutant phenotype

The aggregation, arrangement and bonding together of constituent RNAs and proteins to form the small ribosomal subunit.

Genes annotated directly (19):
- era (30S ribosomal subunit maturation GTPase Era): acts upstream of or within, IDA PMID:30076205; IMP PMID:31265110 | involved in, IBA
- rimM (ribosome maturation factor RimM): acts upstream of or within, IMP PMID:23293003
- rimP (ribosome maturation factor RimP): acts upstream of or within, IMP PMID:19150615 | involved in, IBA
- rpsA (30S ribosomal subunit protein S1): involved in, IDA PMID:3297162
- rpsB (30S ribosomal subunit protein S2): involved in, IDA PMID:3297162
- rpsC (30S ribosomal subunit protein S3): involved in, IDA PMID:3297162
- rpsD (30S ribosomal subunit protein S4): involved in, IDA PMID:2461734; IDA PMID:3297162
- rpsE (30S ribosomal subunit protein S5): involved in, IDA PMID:3297162
- rpsG (30S ribosomal subunit protein S7): acts upstream of or within, IDA PMID:2461734 | involved in, IDA PMID:3297162
- rpsH (30S ribosomal subunit protein S8): involved in, IDA PMID:3297162
- rpsN (30S ribosomal subunit protein S14): involved in, IDA PMID:3297162
- rpsO (30S ribosomal subunit protein S15): involved in, IDA PMID:3297162
- rpsP (30S ribosomal subunit protein S16): acts upstream of or within, IDA PMID:19343072
- rpsQ (30S ribosomal subunit protein S17): involved in, IDA PMID:3297162
- rpsT (30S ribosomal subunit protein S20): involved in, IDA PMID:3297162
- rpsU (30S ribosomal subunit protein S21): involved in, IDA PMID:3297162
- rsgA (ribosome small subunit-dependent GTPase A): acts upstream of or within, IDA PMID:30076205 | involved in, IBA
- rsmA (16S rRNA (A(1518)/A(1519))-N(6)-dimethyltransferase): acts upstream of or within, IMP PMID:18990185; IGI with rbfA PMID:23387871
- yhbY (ribosome assembly factor YhbY): acts upstream of or within, IMP PMID:27732863 | involved in, IBA

Identifier: GO:0000028
Parent terms: is a protein-RNA complex assembly; part of ribosome assembly; part of ribosomal small subunit biogenesis
